Organism: Homo sapiens
Source: miEAA, NPInter mature

microRNAs (22):
- hsa-miR-103a-2-5p
- hsa-miR-106a-3p
- hsa-miR-125a-3p
- hsa-miR-125b-5p
- hsa-miR-151a-3p
- hsa-miR-15b-5p
- hsa-miR-16-1-3p
- hsa-miR-195-3p
- hsa-miR-299-3p
- hsa-miR-34c-5p
- hsa-miR-378a-5p
- hsa-miR-378c
- hsa-miR-378i
- hsa-miR-379-3p
- hsa-miR-382-5p
- hsa-miR-422a
- hsa-miR-424-5p
- hsa-miR-487b-3p
- hsa-miR-489-3p
- hsa-miR-497-3p
- hsa-miR-503-3p
- hsa-miR-615-3p

microRNA set: RP11-106M3.2
